# PMC6613304 F5

Organism: Homo sapiens
Source: Enrichr library PFOCR Pathways 2023
Set type: genes read from a pathway figure of a published paper
Resource: https://pfocr.wikipathways.org/

Genes (9):
ACMSD NADK NAMPT NMNAT1 NMNAT2 NMNAT3 NMRK1 NMRK2 QPRT

Study: PMC6613304
